# mitochondrial small ribosomal subunit assembly

Organism: Gallus gallus
Source: Gene Ontology annotations
Aspect: biological process
Evidence codes: IBA biological aspect of ancestor; IEA electronic annotation

The aggregation, arrangement and bonding together of a set of components to form a mitochondrial small ribosomal subunit.

Genes annotated directly (1):
- NOA1 (nitric oxide associated 1): involved in, IBA; IEA

Genes annotated directly: involved in, IEA (5):
- MCAT (malonyl-CoA-acyl carrier protein transacylase)
- RBFA (ribosome binding factor A (putative))
- ERAL1 (Era like 12S mitochondrial rRNA chaperone 1)
- TFB1M (transcription factor B1, mitochondrial)
- METTL15 (methyltransferase 15, mitochondrial 12S rRNA N4-cytidine)

Identifier: GO:0180026
Parent terms: is a ribosomal small subunit assembly; part of mitochondrial ribosome assembly
